Organism: Schizosaccharomyces pombe
Source: PomBase single-locus phenotype annotations

Genes whose perturbation gives this phenotype (2):
- gcn3 (translation initiation factor eIF2B alpha subunit Gcn3): gcn3-E57K (amino_acid_mutation, Not assayed or wild type, Enzyme assay data) PMID:26901872
- tif224 (translation initiation factor eIF2B delta subunit tif224): tif224-D248K (amino_acid_mutation, Not assayed or wild type, Enzyme assay data) PMID:26901872

Phenotype: increased guanyl-nucleotide exchange factor activity
A molecular function phenotype in which the observed rate or other property of a guanyl-nucleotide exchange factor activity is abnormal.
Identifier: FYPO:0005351
Synonyms: increased GEF activity
Parent terms: is a abnormal molecular function
